Organism: Homo sapiens
Source: Harmonizome dataset TISSUES Text-mining Tissue Protein Expression Evidence Scores
Set type: tissue
Association: protein-tissue associations from automated text-mining of biomedical literature
Measurement: association by text-mining

Genes (1385):
CASP3, ITGAM, BAX, ANXA5, PARP1, CASP8, CASP9, RARA, CSF2, BCL2L1, MYC, TOP1, MX2, CD34, MPO, BCL2, TP53, CD33, TNF, JUN, AKT1, CEBPE, HDAC9, XIAP, FLT3,
VDR, SELPLG, DECR1, SELE, ABCB1, TFRC, CDKN1A, CAT, PML, IL3, SELP, CD38, RARS1, THPO, FUT4, BIRC5, CD59, FPR1, CDK2, CSF1R, CDK1, EPOR, DCK, MPL, H3-7,
H3-3B, H3-3A, DIABLO, SOD2, TNFSF10, NOMO1, ABCC3, EPO, TF, JAK2, ICAM1, FOS, SRC, CARD17P, FPR2, C5AR1, NPM1, TOP3A, IFNA1, RUNX1T1, CASP2, CCND1, CCNB1, AIFM1, CDK4,
IL1B, EVPL, FER, CDA, PITPNA, H2AX, LYN, FASLG, RAC2, CBL, STAT3, PTPA, HSPA4, ABCC1, CSF3R, WT1, SPN, MAPK8, HRAS, FGFR1OP2, FES, ELANE, ARF1, CHEK1, VAV1,
HSP90AA1, CXCL8, TERT, CEACAM8, PRTN3, NFKBIA, MNDA, MYB, H4C13, H4C16, RUNX1, PLA2G1B, ODC1, ALB, SELL, H4C3, H4C2, H4C1, H4C6, H4C5, H4C4, H4C12, H4C11, H4C9, H4C8,
H4C15, TGFB1, H4C14, CDKN1B, F3, AHCY, CASP6, LDB3, MTOR, GC, PIM2, FN1, PLD2, VCAM1, TYMS, CHMP5, HPRT1, IL18, ALOX5, PITPNB, DNTT, EIF1AD, S100A9, ZBTB16, RAC1,
CDC25A, SRGN, ITGAL, LTF, CDKN2A, GNA15, TOP2B, BIRC3, GNA11, FPR3, RAC3, SMPD2, MCOLN1, GADD45A, RPS6KB1, F2, ABL1, CDK6, HDAC1, ITGA2B, POLI, PRKDC, ATM, FUT7, NME4,
HCK, ARF3, EGR1, INS, CCND3, FCGR1A, DLL1, ITGA4, BLZF1, ACTB, DNA2, HECA, MMP9, GPX1, FGR, LGALS7, PADI4, DNMT1, APAF1, GUSB, AKR1B1, BAD, P2RY2, ACTG1, RNASEH2A,
TNFRSF1A, IRF1, GPX4, SAR1A, ZHX2, GSTA4, GASK1B, TEP1, LYZ, ATR, GSTA1, NME3, GATA2, ANXA8, MAPK14, CD44, GSTA2, GSTA3, IL1A, MDM2, GPX5, ATRAID, BCL2L12, IL5, BCL2L11,
IL6, FTH1, PCLAF, P2RY11, PPAN-P2RY11, RB1, PTPN11, BCR, ITGA5, RAP1A, NUCLEOLIN, ANPEP, TENT4A, CSF2RA, CDC25C, FTL, RNASE2, OGG1, EIF3A, IFNG, LMNB2, GMPR2, IL2, CRKL, STAT1,
UGCG, ARFIP1, CCND2, RAP2B, RAB1B, PPP1CA, DNMT3B, CD7, PPP1CC, CASP7, CD177, IL18BP, SNORD84, FAM30A, STN1, CD36, STAT2, DHFR, SYK, PPP2CA, SCARB2, PCNA, CYP26A1, HTRA2, UBA7,
PTPRD, NCCRP1, SP1, PTPN12, TADA3, ABCG2, H2BC26, H2BC18, H2BC9, H2BC5, CD83, CD14, H2BC1, KSR1, C19orf48P, PTEN, CREB1, SCARB1, RPS3A, GSN, RPA2, H2BC7, H2BC4, CD4, CALR,
CALM2, CALM3, CALM1, MXI1, RCC1, CNTN5, WEE1, ARFIP2, DAXX, BIRC2, HOXA9, CD86, IL4I1, ITGA2, SPI1, TNFRSF10B, HDAC6, HOXD9, PARG, IER2, NME2, PPP2CB, CSN1S1, NUMA1, BST1,
KAT5, RPS21, NCF2, TESC, TERF1, STMN1, OSGEP, PRDX5, CSF1, ZNF257, MTDH, CTSA, EPX, CYP24A1, KRAS, PTGS2, CR1, VNN2, XAB2, P2RY14, ENDOG, RABEPK, ARHGDIA, MGAM, PLCB2,
CUL2, GINS2, SEC62, MEIS1, CXCR2, MALL, CXCL12, CDC42, TBXAS1, PLG, STYK1, POR, GMPR, LPO, JUND, TMEM132D, P4HB, MAPK3, DBNL, CYP51A1, ARHGDIB, NIFK, ANXA1, CTRL, IGF1,
B3GNT5, RNASE3, SLC29A1, CTSG, PLSCR1, GSTP1, MYBL2, PMP2, NQO1, PPP1CB, EIF4EBP1, CCL3, CASP4, DDIT3, DNAH8, IGHV3-30, S100A8, PBK, ZNF256, XPO6, PPP3CB, LIG1, ADA, HOXB6, MMP2,
KDM3B, RELA, TIMP1, ADCY2, SARS1, ZNF254, NRAS, CD80, PSMD1, ZSCAN1, ANXA2, FBXO17, CXCR1, LGALS3, PPP3CA, POLR1H, EIF2AK3, SP140, RPS25, ETS1, CCNT2, IL18RAP, ZNF8, CTSB, PPARG,
PPP6C, PRKAR2B, HSPD1, TGM1, THBD, CYP2B6, DNMT3A, PPP5C, REN, PPP3CC, HSH2D, CD19, PRAME, IMPDH1, HAGH, DUOX2, GTF2H3, TRAF3, FADD, DUOX1, RNASE1, ZC3H3, HPX, DAPK1, ACP3,
PPEF1, LBR, PLCG1, MVP, PLEKHA3, SLC11A1, SUZ12, VEGFA, DFFB, P2RY6, CNR1, AURKB, TRIM24, ASNS, SP100, ALPG, CRABP2, ALPL, PI3, ALPP, XRCC6, LAMP1, MGAT5, LGALS1, MBTPS1,
TXNIP, HNRNPDL, FOLR2, PRIM1, PRKX, TNFRSF1B, ESAM, PDS5B, GH2, CCNA1, MZF1, LTA, TAGLN2, TGFA, EPS8L1, ASRGL1, MTSS1, HPGD, AZU1, CCL2, ATXN2L, RFC5, KLRK1, ZMYM2, PDCL2,
NAIP, MAGEH1, PHB1, CCL24, GRWD1, E2F4, HRH2, DGUOK, NFE2, ENO2, CCNE1, PNN, KRT80, FBP1, HEXD, LOX, NLE1, HOXB7, STAT5A, MYEOV, ZBTB2, TUBA1A, PIK3C2B, BGLAP, UBTF,
PPP4C, LIFR, TSPO, HEMGN, ITGB2, KCNH2, MESD, CHKA, TYMP, PRAM1, MAPK4, MACROD1, EGFR, EIF4E, SRI, MX1, UBL7, B3GNT1, CLC, CIP2A, SYT14, GLB1, MRPS7, CD55, GALM,
UCK2, CAST, BRAP, ZSWIM2, PITPNC1, CSF3, MAML1, STAT5B, STX7, REL, ULBP1, FUT3, MAPK1, GRB2, MAP4K1, CXCR4, SRSF2, DDX18, RPSA, CD53, CIDEA, PPIG, FUT5, CDC25B, ITGB3,
SCN4A, KLF10, PSMC2, PDZD4, NT5E, GSR, ASB2, XPO1, HNRNPU, MAP2K4, APBB1IP, NR3C1, FEN1, MIR130B, SYCN, CST9, ACE, NFIL3, RAPGEF1, DYRK1A, WIPI2, ADORA3, TXN, HOXB8, CEP57,
CYP1B1, FAM168A, ZNF224, MAN2B1, CD63, HAMP, MCM2, CD47, CYBA, GADD45B, BUB1B, RNF26, HNRNPC, CASP5, CSNK2A1, CMTM8, PSMA7, CXCR5, CFLAR, PF4, TLK1, LTB4R, ATG5, MMUT, GAS2L1,
CCNC, HMGB2, ST3GAL2, KIR2DL1, CCL3L1, WDR26, CDK5, PLCG2, MIR19A, HMOX1, CDKN2B, HDAC2, AUP1, F2R, MRPL3, PDCD5, ENO1, NT5C2, MNX1, RSPH6A, KDSR, DGKA, RAB27A, IMMT, HSPA8,
STK4, NOTCH1, BECN1, IFNA2, NUP88, BCL2L10, RXRA, FCGR2A, GLO1, SLC28A1, CENPV, MAPKAPK2, MARK2, JAK1, EMC3, NAA11, LRPAP1, PIM3, F9, PTPN3, VPS72, WT1-AS, GZMB, MED26, CEACAM3,
TMX1, LTC4S, AFF1, MYCBP, MLF1, GAPDH, PRKD3, CEBPB, PLD1, ADAM17, ITGB1, WARS2, SLC28A2, PLEK, TRRAP, DDX21, KIT, TLR4, LIG4, UBTD2, CNOT2, MIR223, DNM2, GYG2, HOXA4,
SYTL1, SATB1, TIMP2, CEACAM1, POLR2F, DOT1L, NMS, ORAI1, SMPD1, VIM, ECI1, CCDC26, RAP1GAP, IFI16, SFRP5, ADK, GSS, PXN, PTAFR, SRRM1, CD9, LCP2, ZNF300, ASMTL, PLOD1,
OVCA2, FBLL1, PIGA, NUMBL, MLH1, DUSP23, CD96, FCER1A, ABCF1, MCM7, GSE1, RPL23, HBG2, SLC2A1, KLF3, AKR1C3, FGFR1, RSPH4A, HACD3, EIF4EBP2, DEK, CTSD, ETV6, PMPCA, IRF2,
P2RY10, BIRC6, ZNF43, KITLG, RETREG1, ANKHD1, SUV39H1, RELB, SLC16A7, PLAU, MIRLET7D, MFGE8, IL5RA, DHX32, TOM1, PLAT, ORM2, P2RX1, MAGED1, LAT2, PTGS1, PIK3C3, FYN, ARHGAP25, SNRNP200,
LAMP2, MECOM, ARF5, SERPINB10, IRF9, CCN3, CETP, PHACTR3, DDX54, NOLC1, CDKN2D, TMSB4X, ARHGAP9, MYADM, HOXB4, FLT1, CTSL, PRG1, ICAM3, IER3, ZNF253, ELOC, KDM7A, LMNB1, MMD,
STX10, IGKV3-20, LY6E, RAP1B, ETV7, IL4, PARP4, CYB5A, MADD, IFIT1, CSN2, TOP1MT, LIG3, H2AC20, PMAIP1, JAK3, GFI1, H2AC18, H2AC19, ERF, IER5, ARL6IP1, HLA-DPA1, ETV4, BAK1,
PTK2B, CKAP2, DNASE2, STIM1, LEP, MEF2D, MNAT1, NUP98, MSN, TGM2, EIF2S1, EZH2, DYNC1H1, DOK2, PLA2G4A, MAP4, SH3BGRL3, SMAD5, HLA-B, SALL4, TAL1, CD58, IKZF2, ZNF77, ITPR1,
KDR, FAM215A, HIF1A, CYP1A1, ESR1, H1-3, FCF1, P2RX7, PRKN, KSR2, HLA-A, PINX1, ELOB, SH3GL1, SKP2, NUP214, SEC23B, GATA1, MICB, SECTM1, SETD2, TAAR8, MLLT3, MIRLET7C, ARF6,
HBZ, GPLD1, KLF1, ULBP3, CRYGC, LITAF, MDM4, ULBP2, CYBB, CYTH1, RB1CC1, MIR10A, PIDD1, RAD50, CCNG2, RUBCN, MIRLET7B, XAF1, ABTB1, HLA-F, HCG4P11, RAET1E, PIM1, AP1M2, E2F3,
CBX1, GFI1B, MLX, BAALC, AP2M1, SPA17, RPS6KA5, SRSF9, TDH, TYRO3, TRIM27, CXXC1, FERMT3, PSIP1, MKNK2, B3GALNT1, NAMPT, YWHAQ, VPREB1, CD72, ZMIZ1, BLM, FLT3LG, RUVBL1, AVEN,
IFNAR2, HLF, LORICRIN, ZFPM1, MLLT1, BNIP3, LILRB2, CLEC12A, FUT1, SARNP, SMC1A, HSPA9, MSI2, DAZAP2, GM2A, HBB, AURKA, PIAS2, STAG2, HNRNPK, FECH, RET, CUL4A, CBX3, IL7,
TNS2, SOCS6, ITSN2, PRM3, SLC9A1, KDELR1, TNFAIP2, HMX2, COL14A1, SBDS, TNFRSF10C, WNK2, TLE4, MPST, UNC13D, IFNA4, BTAF1, IL37, EFL1, PTPRR, RIN2, PSMC3, DCLK3, HAX1, MUL1,
BCL2A1, RNF6, NUDC, KNL1, COX4I2, NOX3, SCGN, HOXA1, ZC3H12D, CCDC6, BLVRB, XRN2, LSP1, EHD3, RAPGEF4, APOA1, UBE2D3, NKRF, CANX, CAMKK1, PLTP, PAGR1, FKBP5, APOB, PSMB6,
ATF1, ZIC1, GML, KIR2DL3, GP9, NFKB2, FERMT2, TWIST2, SMC3, NOX1, LIMA1, AKAP12, DLGAP5, GABPB1, IL24, GTSE1, RPS15A, HHIP, PARP3, NCS1, GP6, IKBKB, CYP4V2, UBASH3B, KHDRBS1,
MAP2K6, GP1BA, RNH1, FKBP4, TLE1, ELL, SLC49A4, WIPI1, RAPGEF3, BANF1, PDXK, NPPA, AFG2A, KLF4, RHOA, S1PR1, IL32, IKZF1, TSG101, IRS2, PLAC8, IL3RA, MYLK2, PDCL, AGL,
H1-5, PLS1, DMRTA1, NOX4, CD109, NEXN, IL17F, EIF4G2, HRH4, ITGAX, ARHGAP1, PPP1R15A, PRKG1, RAD21, HNRNPA1, KNG1, TP53AIP1, EHMT2, MRI1, MICA, DAPK2, KRT16, S1PR3, FIP1L1, CD93,
CCT4, CDC37, SLC9A2, SLC9A9, SEMG1, MLLT6, ERCC4, ISG20, CAMLG, BAG6, GRIN3A, SET, PRKAA1, TBX21, PIKFYVE, SETD1A, UVRAG, HPCAL1, CDH2, F8, EPS8, SCAI, TP53INP1, PYCARD, TLE3,
NFKB1, MALT1, TUBB2A, RPS6KA1, BBC3, AK6, NRGN, RRM2, KAT7, ARPC3, LRRC4C, COX4I1, SLC9A5, DEFB1, ERCC5, SLC9A6, DRAM1, FBLN2, SCRIB, ATXN2, NT5C, CELA2A, KIR3DL2, PKD2, SEMA4D,
ASH2L, SOAT2, PDGFRA, KCNN3, PTS, TOPBP1, H2AZ1, KRT84, TRIM15, TRIM10, NR0B2, KIR2DL2, CPEB1, WDFY2, DFFA, RAD17, IRAK2, EDN1, INPP5A, SH2B3, EBI3, BTK, TUBB, MB, PXDN,
DNAJA1, CFHR1, MAPK7, PPBP, POLL, ATP2A3, MERTK, PPP1R14A, TPCN1, GLYCAM1, PTPN1, UNG, TRIM26, PTGDR, HOXC4, CYP3A5, TNFRSF10A, MYH9, B2M, IKBKG, GLI1, NECTIN2, ELF4, PRDX6, G0S2,
NXN, TPT1, SLA, LPA, MIR107, FBLN1, ISG15, HMX1, ETS2, DEFB103A, CUTA, CXXC5, GNPDA1, DEFB4A, MTNR1A, CARD11, PORCN, ARSA, BCKDHA, CTPS1, VWF, GNRH1, CTNNB1, KIR3DL1, MTNR1B,
ZYX, ENPP3, TP73, NUMB, AVP, ADAMTS2, AS3MT, MIR15B, MIR146A, STAB1, POMC, CRYBB2, ALAS2, MT1G, HDC, CYP2C9, AACS, ALCAM, LPL, HOXB9, CRP, BRWD1, SIGLEC14, IL9, MEA1,
FZD9, COPS2, NCAM1, DNM1, RAD9A, IGFBP7, RBBP9, TLN1, PARP2, GAB2, FOXH1, MKNK1, FGG, HBA1, ID3, RHCE, SRRM2, MIER1, MSH6, DUOXA1, IFITM2, DEFB103B, PARP14, HBA2, HTR4,
IL27RA, BTD, SCGB1A1, HSPA5, USP18, AMT, HOXB5, FBLIM1, PNMA2, MGAT4C, SORBS1, XRCC3, EDNRA, ICAM2, KRT83, FANCB, SOCS2, SHMT2, ST6GAL1, TCN1, SEPTIN4, XPA, NUTF2, FCN3, MIR21,
HLCS, KDM6A, NFKBIZ, ITPRID2, PARK7, PRP4K, SERPINC1, CLEC1B, PGC, SERPINA4, EMP1, DDX39B, RPS6, ENGASE, GADD45G, CAD, ITPR2, NMD3, SLC9A3, TK1, ARHGEF1, LST1, SPHK1, DDIT4, MYCN,
ERCC2, RFC3, ZNF7, BCHE, PRKCA, ID2, CDC50A, ARHGAP18, NOS3, HNRNPL, PDXP, PROM1, GYPE, CACNA2D3, RAB1A, TAF6, RFC4, TWNK, MED28, SLC6A7, TRIB3, F10, PRF1, TAT, SLC25A23,
GHRH, TUSC2, GAS6, YME1L1, ADGRE3, MKRN3, ARL6IP5, ABL2, PLEKHB1, GP5, CTNNBIP1, ZNF347, URI1, SERPINE1, NEURL1, ST6GALNAC1, ACHE, EMX2, PLAAT4, STARD13, BHLHE40, RIPK2, PSMB10, LMAN1, BPI,
RACK1, B3GAT1, SMARCAD1, CTTN, JMY, UBE2D2, A1BG, S100A6, ACAA1, RHD, CPA1, PRRC2A, RFX1, SGO1, UQCRH, KLK3, HDAC3, ID1, CD52, MSH2, NUPR1, OTX2, MAP4K5, RIPOR2, PDE10A,
UMPS, GPR83, CARD9, AKAP1, EAPP, GABARAP, CERK, NSMCE2, GAST, S100A4

Set: acute myeloid leukemia cell line
